Set: Syndromic sensorineural deafness due to combined oxidative phosphorylation defect ORPHA:457223
Species: Homo sapiens
Database: Enrichr library Orphanet Augmented 2021
Set type: genes associated with a disease
Resource: http://www.orphadata.org/

Genes (101):
RPL26L1, MRPL46, MRPL58, PSMA2, DCTPP1, CHCHD1, SNRPD2, UQCRH, MRPS7, COX7A2, SNRPD3, LSM4, ATP5MC1, BOLA3, UQCRFS1, NDUFAB1, PSMB2, NTMT1, TUFM, CHCHD4, MRPL47, NHP2, PSMB5, POP7, MRPL2,
PSMC4, ELP6, MRPL51, POLR2I, MRPL20, MRPL40, PSMB6, NDUFB9, STRA13, VPS25, NDUFS3, ROMO1, COA4, MRPL36, PSMA5, ZNF593, NDUFB10, ATP5MC3, TACO1, SNRPG, MRPL11, NME2, MRPL27, C1QBP, MRPL15,
PDCD5, MRPS11, UQCRQ, EIF3I, NOP16, MRPS16, ATP5MF, PSMB7, MRPS23, NME1, TIMM10, UQCR10, HSD17B10, MDH2, STOML2, PSMB1, MTCH2, CIAPIN1, MRPL37, DRG1, MRPL14, MRPS18B, NAXE, SNRPC, PSMD8,
MRTO4, TOMM5, TIMM17A, ATP5PO, PSMA4, MRPL17, MRPS12, NDUFA7, SNRNP25, MRPL21, TRIAP1, CCDC51, TOMM22, TSFM, MRPS24, RAN, PSMC3, AIMP2, MRPS17, NDUFA8, NUTF2, PSMA7, MRPS15, TIMM8B, PHB1,
ANAPC11
